Gene list: COPS6
Species: Homo sapiens
Database: Harmonizome dataset Pathway Commons Protein-Protein Interactions
Description: COP9 signalosome subunit 6. The protein encoded by this gene is one of the eight subunits of COP9 signalosome, a highly conserved protein complex that functions as an important regulator in multiple signaling pathways. The structure and function of COP9 signalosome is similar to that of the 19S regulatory particle of 26S proteasome. COP9 signalosome has been shown to interact with SCF-type E3 ubiquitin ligases and act as a positive regulator of E3 ubiquitin ligases. This protein belongs to translation initiation factor 3 (eIF3) superfamily. It is involved in the regulation of cell cycle and likely to be a cellular cofactor for HIV-1 accessory gene product Vpr. [provided by RefSeq, Jul 2008] (NCBI Entrez Gene Database, 10980)
Link: http://www.ncbi.nlm.nih.gov/gene/10980
Set type: interacting protein
Association: protein-protein associations from low-throughput or high-throughput protein-protein interaction data
Measurement: association by data aggregation

Genes (1014):
MDN1, METTL13, ASAH1, MORF4L1, CS, MVB12A, CPNE3, COPS2, RBM39, TAGLN2, NUP153, DEPDC7, DNM2, ZNF326, PDCD6, CCNA1, TUBB, LYZ, MAPK6, PKN2, RPL22, SRSF5, PRKAG1, SFN, MBTD1,
CASP7, KNTC1, CSE1L, BABAM2, WIPI2, WDR5, MSH6, RBM15, NACC1, SERPINB1, HNRNPH3, LAP3, POLE, PRPF19, ABRAXAS2, FUBP1, POGZ, GTF3C1, BTBD1, INTS1, MYL12B, RPS27A, MYO1F, MROH1, AKT1,
SETX, UBE2Q1, ANKHD1, SF3B2, COP1, NUCLEOLIN, PFKFB2, KSR2, CPSF4, EXOC5, NAP1L1, CAND1, SMARCA2, FANCI, RAB27A, NCOR1, DPF2, PRIM1, SRP19, NCAPH, CCT4, NR2F2, RPS18, UBL4A, GTPBP4,
HSPA9, RPL15, MAP7D1, SYNM, RPL36, ARF5, GEMIN2, MATR3, HDAC2, PPP2R1A, ATR, CBS, GAPDH, MAPK8, PHYHIP, ILF2, HNRNPH2, ACSS2, MAPKAPK3, DLEU1, COPG2, AFG2A, PAAF1, DDB1, U2AF2,
ARF4, PSMD10, VSNL1, VAC14, CCDC106, TRIP12, USP9Y, PLIN3, QTRT1, TRPC4AP, ARFGEF2, RSU1, CLPB, GULP1, SMCHD1, RACGAP1, DDX5, BZW2, ROCK2, NBN, SHROOM3, PDIA3, DDB2, KIR2DS1, RSF1,
KLHL8, DMBT1, PAK4, FEM1B, NELFB, FBXW9, SCYL2, AQR, CHD4, TFG, APPBP2, HNRNPA1, TBL1XR1, SF3B4, UBE2M, PTER, MRE11, SERPINB9, PPP1CA, FOXI1, HNRNPUL1, KIF4A, PSMD13, EIF5B, PAK1,
SGTA, DCAF10, ZW10, CES2, ANPEP, SNRPD3, ATP6V1H, POLR3A, PRPF40A, TUFM, PSMD12, ESYT1, CCT2, EHD4, XPO7, ETV6, DCAF6, MORF4L2, CCNT1, EXOSC10, RFC5, RCN1, XPO1, FBXO11, KLHL18,
NOD1, MCC, GCN1, ELOB, PSMD2, SLC2A1, ANLN, CCNB1, HTATSF1, CUL5, WDR59, DRG1, SYNCRIP, SUPT16H, DNAAF5, CHM, LRR1, FBXW4, UFD1, THOC2, DIS3L2, DDX21, GNE, DIAPH3, FIP1L1,
INTS13, RNF20, RPL4, CLP1, IRF8, ERCC6, EFHD2, SHOC2, EIF3I, NIBAN2, NUP88, COX5A, ERH, PARP4, CDC23, ARHGEF1, KDM1A, GEMIN7, IQGAP1, ARMC8, IMPDH2, SET, BRIX1, DOCK1, GSDME,
CCNA2, NUP62, PDCD6IP, CPSF7, CDK9, SF3A1, MNAT1, DCTN1, XRN2, SKP2, KRT2, RBM8A, MSN, HNRNPH1, UNG, SNRPD1, COA1, POLA1, SMARCE1, DCAF8, BACH2, SNW1, RFC4, RBX1, PDXK,
KRT9, RPS6KB2, RAN, CUL4A, AURKB, BZW1, PRKRA, IRF5, ACACA, NSUN5, FBXL14, TUBB4B, PSMC3, ARAP1, TP53, CHD8, SMC2, NFKB1, CAPZA2, RPLP2, CPSF1, ANXA2, PSMC2, RNF2, CASP8,
AFG2B, CLTA, DNAJA1, JUN, PSMD5, SEC31B, PLCD3, KIFBP, AGR2, RPS11, PPP2R1B, TLN1, HSP90B1, HSPD1, TKFC, DSTN, UBQLN1, HNRNPA2B1, DHX8, PDLIM7, PAFAH1B3, PAEP, G6PD, BUB1B, NUDT1,
RPS6KA4, CD9, RUVBL1, POLR3H, RPS4X, SNRNP200, TRIM28, UBB, COPS9, COPB1, PSMC5, HSPA1L, RAD21, RPL7A, ORAI2, RCOR1, HMGB1, KPNB1, BUB3, RFC2, NCAPD2, DDX41, CDKN1A, TTK, RPGR,
HIP1R, AP1B1, PUF60, PLEK2, SERPINB6, MYH14, CRBN, EWSR1, SMARCC1, COPS7A, KLHL42, ENO1, FBXL12, PNN, SRP54, PABPC1, TAF15, KRT76, EEFSEC, NPM1, ELOC, RUVBL2, AGGF1, OLA1, SMPD3,
BTAF1, GEMIN4, PSAP, MYO1E, DCTN2, ACSL4, SERBP1, AMBRA1, TUBG1, DDX20, RBM17, PRIM2, DSP, SEC23A, EIF4A1, TP63, ZEB2, ABCF3, HNRNPM, TUBA1C, MAP2K7, ANAPC1, PABPN1, AIMP1, ACIN1,
KIF21A, PRPS2, BUB1, TOX4, UPF2, SART1, SRRM2, SNRPC, PRKDC, MYCBP, UBE2N, TJP1, SMC1A, CCP110, PURA, ARCN1, KIF5B, CDC73, NEDD4, POP7, RIBC2, FBXO42, RPS20, DDX42, PKP3,
GLMN, RPL23A, HNRNPDL, CUL2, KPNA1, C1orf174, FBXO6, PSMD3, AP3S1, DIDO1, DYNC1I2, IQGAP2, ELMO1, NELFCD, U2SURP, PBRM1, CDK12, ARHGAP1, PUM2, PRPF6, SMU1, FBXO44, SERPINA5, DCAF12, DDX1,
COPS5, PIK3R4, YBX3, KCTD7, PCNA, SF3B3, CASP3, CUL3, POLR1C, CENPF, TUBB3, MAGED4, BCLAF1, XRCC6, CEP170, WDR75, ENAH, SNX4, KLC4, SNX2, CAPG, UBXN1, HBS1L, LRRC47, FLNB,
EIF4A3, COPS3, ERCC8, GTF3C2, SCP2, PSMC4, OXSR1, TSG101, ACTB, NUP155, ORC2, RBM10, RPLP0, ECPAS, ELAVL1, PFKL, RALY, SMARCC2, SDHA, UPF1, FEN1, PMF1, ACTL6A, TALDO1, ACTN1,
COG1, HUWE1, MED4, FAU, CPSF2, NTPCR, RNF138, BABAM1, TIAL1, CDK4, NIPBL, CKS1B, PBX2, FUS, RAB5B, NFIC, RAC2, THOC1, KRT24, NOLC1, EIF2S2, LMNA, TRDMT1, TPT1, RPA2,
SLC25A5, MYO6, KNG1, APBB1IP, NUP98, TUBA3E, GNA14, POLD1, PSMD11, PABIR2, RAD50, STARD10, COPS4, NUP42, GTF2I, SRSF11, RACK1, SRP68, WDR33, MBD3, TUBGCP2, RPL11, STAT3, PRDX1, HSPA8,
RBBP5, ATE1, KLHL13, MTA2, MAGED2, CHD3, HDLBP, GPS1, RANBP2, GTF3C3, TCP1, PWP1, SEH1L, COPS7B, CCT7, CDK1, TUBGCP3, LRRC40, PFKP, FBXO17, MAP7, DCUN1D1, HNRNPA3, PCF11, MYO1C,
DNAJC13, IPO4, TULP3, BAG6, UBA5, SAMHD1, KLHL20, HNRNPU, RANGAP1, EDN1, HSP90AA1, ZNF24, GDI1, COASY, SHKBP1, SCG2, MYO1B, CNOT1, EZR, AHNAK, DHX9, TPM3, XPOT, ARHGDIB, ATM,
PTBP1, HSP90AB1, PICALM, MYL6B, SRSF3, SRP14, STAG1, DDX17, SPTBN1, RAB7A, PELP1, CRELD1, SUPV3L1, RBM45, FLNC, RPL19, SMARCD1, ACTR1A, MIF, KIF27, CDKN2C, PSMD1, WAPL, GTF3C4, EP300,
EXOC7, BTBD2, FYTTD1, TRIB3, FBXL18, ACTR2, LRRC14, DDX39B, PLS1, XPO5, RPS19, DTYMK, USP7, PDZK1IP1, LDHA, TAOK1, TK1, MAPK3, ATP6V1B2, POLR2A, CTTN, ARF1, CPSF3, IK, RAC1,
RTCB, PHGDH, MVP, SF3A2, FAF1, CCT3, SAT1, STAT1, ETF1, KLHL9, SF3B1, DYNC1LI1, PSME3, TAF12, ARID1A, CDC27, RAB11A, RFC3, CASP6, MLKL, DDX46, COPZ1, WIZ, CAPRIN2, SKP1,
RPS14, GSPT1, RPL23, SNRPG, MSH2, DCAF15, RRP12, SMN2, VRK1, CYFIP1, BTBD9, LGALS4, DOCK2, PFKM, CUL4B, TP53I3, TXN, SEPTIN7, NCOR2, FBXO7, POLR2E, USP48, ANXA1, COPA, MAP2K2,
CHD7, EXOC1, COPG1, CUL1, TJP2, NUP214, ANXA7, LASP1, CCT6A, S100A10, GPA33, PPP1R12B, MPST, CDK2, KRT10, IPO5, PSMC1, FLNA, EBNA1BP2, DDX3X, EEF1A2, UBC, UBE2O, KTI12, AURKA,
EXOSC6, NCKAP1, TAF9, EXOC4, LARP4, NSF, EPB41L2, API5, GPN1, HDAC1, PRKD3, UCHL5, FERMT1, DNM1L, KCTD10, HELLS, RIOK1, KRT1, DCAF12L2, EEF2, TARDBP, TUBB1, YTHDC2, MAP2K3, DCAF16,
LPL, DYNC1H1, ALYREF, SRRM1, PPIB, RCC2, ARHGEF2, MX1, DCAF4L1, TNPO1, SNRNP40, HNRNPA0, KIF2C, PYGB, CFL1, HNRNPAB, GATAD2A, ADNP, PDCD2L, KMT2D, SMG1, DYNC1LI2, RPL18, RPS25, YY1,
WDR26, TRAP1, SRSF2, PARVA, RPL24, RPL13, SMARCA5, SFPQ, NUF2, WDR24, STK40, CDKN2AIP, CDC5L, MLH1, FSBP, RIF1, NEDD8, ARRB1, CDC16, DMAP1, DDX19B, FECH, BPNT1, ST13P4, DIAPH1,
NOD2, DDX23, COG6, PTEN, HNRNPD, OSBP, POLR3B, LRWD1, VPS35, NR2C2, RPL22L1, MYO15B, EMD, RAB5C, COX17, DDX39A, SRSF1, FIG4, KCTD18, ABCF1, CCT8, CCT5, HSPB1, ANKRD17, PAGE1,
MAD1L1, TOR1AIP2, RING1, RPL3, RBM4, DCAF11, EIF3L, HSPA5, BCL7C, EXOC3, SEPTIN9, CDH10, LDLRAP1, ROGDI, BAZ1A, RPL12, MYCBP2, RBM14, SQSTM1, SNUPN, WDR11, SMARCAD1, PAXIP1, G3BP2, CSTF3,
PCBP1, SMC4, TUBA4A, SND1, CSK, HNRNPK, ACTA2, SUGT1, HSPA12A, MAP1B, CLTCL1, DCAF4, PRKD2, EHBP1, EEF1A1, RPL6, ZNF638, FBXO21, UNC45A, RPS3, MYH11, IPO9, RBBP7, RAE1, SNRNP70,
RPL38, CHRNB1, COPS8, EIF3G, CHEK1, FBXL15, PCBP2, TMPO, RPS15A, COPB2, LAMA4, UCHL3, CHERP, EIF3E, CKAP5, INTS3, KRT75, CDK3, GATAD2B, EHD1, WDTC1, KIF11, SULT1E1, KLHL15, TRIP13,
MYH9, NUP93, NUP188, C11orf58, SPTAN1, SRP72, PSMD14, U2AF1, EPS8L2, NADSYN1, COG4, SMC3, CWC25, MID1, ANXA11, IRF6, SYMPK, RPL8, PLRG1, CTNNA1, ZMAT2, ATP9A, KPNA2, KHDRBS1, EIF2S1,
MYL6, DHX15, STX5, DDX19A, DCAF7, RPLP1, GEMIN6, FHOD1, DCAF1, RAD18, PSMC6, PIP4K2C, ZYG11B, NCAPG, PSMA7, VIM, NR2F6, ATRX, HMOX2, BCAS2, PKM, SEC23B, HLTF, SRSF6, TTC39B,
MIOS, POLR3E, FANCD2, NONO, HNRNPR, XPO6, PPIA, AP3B1, PRPF8, DCAF17, CHD1L, SEPTIN2, C1QBP, SMARCB1, HSPA1B, KRT5, USP39, HNRNPC, TAF1, ACTG1, POLA2, CLTC, KLHL24, CAPZB, PRKCA,
PLEC, AMOTL2, ANKRD13A, WDR18, CCDC22, SORL1, CAPZA1, LUC7L2, RAB10, BRD8, C4orf17, THRAP3, RPL31, ILK, KCTD3, STRN3, NUDC, RBMX, FASN, RPS2, PLK1, VPS33B, SRSF7, ILF3, SF3A3,
EFTUD2, HIRA, ASH2L, PSMD7, PAICS, DTL, TWF1, SNRPB2, IQGAP3, NUP37, BLM, EIF4G2, ORC3, EPPK1, LIMS1, EIF3H, EXOC2, NDC80, TRUB1, RHOBTB1, KLHL22, UBA1, DDA1, PARVB, PSMD6,
VASP, CRIPTO, MINPP1, INTS12, EIF2S3, SUMO1, NR3C1, HNRNPF, RAB11B, FBXO22, LTN1, FNTB, PLA2G4A, KLHL12
